# gene expression (GO:0010467)

Organism: Caenorhabditis elegans
Source: WormEnrichr library GO Biological Process 2018
Set type: genes annotated to a Gene Ontology biological process

Genes (66):
mrpl-55, eif-2beta, rps-23, rps-5, mrpl-24, pyp-1, T24G10.2, tut-1, snr-7, rpl-7A, C37C3.2, erfa-3, mrpl-51, elpc-3, ZK973.1, snu-13, kpc-1, npp-2, mrpl-41, rpl-10a, rpsa-1, thoc-2, eef-1A.1, Y48A6B.3, utp-11,
ncbp-1, Y54G11A.9, eif-2Bdelta, hbs-1, fars-1, thoc-3, crn-3, rps-14, mrps-12, hars-1, eif-3.F, rars-1, lsm-7, elpc-1, npp-5, ash-2, K11G12.6, drsh-1, nars-1, ckk-1, mrrf-1, sig-7, clpf-1, mrps-11, sars-1,
mrps-7, rsl-24D1, mrpl-1, adr-2, F57B9.3, lars-1, rpl-24, rps-4, pelo-1, thoc-5, thoc-1, R04B3.2, ama-1, mrpl-10, crn-5, rps-20
